Organism: Homo sapiens
Source: Rat Genome Database disease ontology annotations (part 2 of 2)
Evidence codes: EXP inferred from experiment; IAGP association of genotype and phenotype; IDA direct assay; IEA electronic annotation; IEP expression pattern; IMP mutant phenotype; ISO sequence orthology; ISS sequence or structural similarity; TAS traceable author statement

Genes annotated directly, continued:
- MAPK3: ISO PMID:21911753; ISO PMID:27259299; ISO PMID:28757391 | treatment, ISO PMID:19164460; ISO PMID:26860984
- MAPK8: IDA PMID:21911753; ISO PMID:21911753
- MAPK8IP1: EXP from CTD; IAGP from ClinVar; IAGP from OMIM
- MAPK9 (mitogen-activated protein kinase 9): IDA PMID:21911753; ISO PMID:21911753
- MAT1A: EXP from CTD PMID:23665415
- MEFV: IAGP from ClinVar PMID:10090880
- MEN1: IAGP from ClinVar PMID:24915123
- MFN2: IEP PMID:16123358
- MIF: ISO PMID:16571782
- MIR10B: EXP from CTD PMID:28545106
- MIR122: IEP PMID:27899485
- MIR1226: EXP from CTD PMID:28545106
- MIR1228 (microRNA 1228): EXP from CTD PMID:28545106
- MIR1249: EXP from CTD PMID:28545106
- MIR125B1: EXP from CTD PMID:24478399
- MIR126: EXP from CTD PMID:24478399
- MIR1260A (microRNA 1260a): EXP from CTD PMID:28545106
- MIR1260B: EXP from CTD PMID:28545106
- MIR127: EXP from CTD PMID:28545106
- MIR1296: EXP from CTD PMID:28545106
- MIR1301: EXP from CTD PMID:28545106
- MIR1306 (microRNA 1306): EXP from CTD PMID:28545106
- MIR1307: EXP from CTD PMID:28545106
- MIR130B: EXP from CTD PMID:24478399
- MIR140: EXP from CTD PMID:24478399
- MIR141: EXP from CTD PMID:28545106
- MIR142: EXP from CTD PMID:24478399
- MIR144: EXP from CTD PMID:28545106
- MIR146B: IEP PMID:29374012
- MIR151A: EXP from CTD PMID:28545106
- MIR155: IEP PMID:27711113; IEP PMID:30852102
- MIR17HG: EXP from CTD PMID:28869590
- MIR181C: EXP from CTD PMID:28545106
- MIR1908: EXP from CTD PMID:28545106
- MIR192: EXP from CTD PMID:24478399
- MIR195: EXP from CTD PMID:24478399
- MIR200A: EXP from CTD PMID:28545106
- MIR203A: EXP from CTD PMID:28545106
- MIR204: EXP from CTD PMID:28545106
- MIR205: EXP from CTD PMID:28545106
- MIR2116: EXP from CTD PMID:28545106
- MIR214: EXP from CTD PMID:28545106
- MIR215: EXP from CTD PMID:28545106
- MIR221: EXP from CTD PMID:28545106
- MIR222: EXP from CTD PMID:24478399; ISO PMID:31691506
- MIR223: IEP PMID:31118273 | severity, ISO PMID:31118273
- MIR27A: EXP from CTD PMID:28545106
- MIR29A: IEP PMID:29374012; IEP PMID:33116722
- MIR29B1 (microRNA 29b-1): IEP PMID:29374012; IEP PMID:33116722
- MIR30A: EXP from CTD PMID:28545106
- MIR3173: EXP from CTD PMID:28545106
- MIR335: EXP from CTD PMID:28545106
- MIR339: EXP from CTD PMID:28545106
- MIR33B: EXP from CTD PMID:28545106
- MIR375: EXP from CTD PMID:28545106
- MIR377: EXP from CTD PMID:28545106
- MIR409: EXP from CTD PMID:28545106
- MIR423: EXP from CTD PMID:24478399
- MIR432: EXP from CTD PMID:28545106
- MIR4482: EXP from CTD PMID:28545106
- MIR4516: EXP from CTD PMID:28545106
- MIR483: EXP from CTD PMID:28545106
- MIR485: EXP from CTD PMID:28545106
- MIR487B: EXP from CTD PMID:28545106
- MIR532: EXP from CTD PMID:24478399
- MIR628: EXP from CTD PMID:28545106
- MIR6741: EXP from CTD PMID:28545106
- MIR6803: EXP from CTD PMID:28545106
- MIR744: EXP from CTD PMID:28545106
- MIR7704 (microRNA 7704): EXP from CTD PMID:28545106
- MIR8061: EXP from CTD PMID:28545106
- MIR885: EXP from CTD PMID:28545106
- MIR92B: EXP from CTD PMID:28545106
- MIR939: EXP from CTD PMID:28545106
- MIR98: EXP from CTD PMID:28545106
- MIRLET7D: EXP from CTD PMID:28545106
- MKI67: ISO PMID:20045412
- MKS1: IAGP from ClinVar PMID:24608809; IAGP from ClinVar PMID:25741868; IAGP from ClinVar PMID:28492532
- MLXIPL: ISO PMID:30029691
- MMP1: IEP PMID:19506087; ISO PMID:19951028
- MMP2: IEP PMID:17320450
- MMP3: treatment, ISO PMID:23204894
- MMP9: IEP PMID:17320450; IEP PMID:18552985 | treatment, ISO PMID:23204894
- MPO: IAGP from ClinVar PMID:15108282
- MPST: ISO PMID:20127051
- MRAS: EXP from CTD PMID:28869590
- MT-CO1 (mitochondrially encoded cytochrome c oxidase I): IAGP from ClinVar PMID:15647368
- MT-CO2: ISO PMID:14563825
- MT-CYB: ISO PMID:7588317
- MT-ND1: IAGP from ClinVar; IAGP PMID:15265369; IAGP PMID:18679013; 1 more
- MT-TA: IAGP from ClinVar PMID:16476954
- MT-TL1: IAGP from ClinVar PMID:10799437
- MT2A: IAGP PMID:16518702; IAGP PMID:18349110
- MTHFR: susceptibility, IAGP PMID:16828193; IAGP PMID:21186995
- MTNR1A: ISO PMID:16441550
- MTNR1B: EXP from CTD PMID:19060907; IAGP from ClinVar; IEP PMID:19060908 | susceptibility, IAGP from OMIM
- MTOR: ISO PMID:23165862 | susceptibility, IAGP PMID:28536139
- MTR: ISO PMID:21818837
- NAMPT: IEP PMID:16234302; IEP PMID:18410550
- NCOA6: ISO PMID:16738321
- NDUFS1: IAGP from ClinVar PMID:22200994
- NEUROD1: EXP from CTD PMID:16123366; IAGP from ClinVar; IAGP PMID:10545951; 4 more | onset, IAGP PMID:16773428 | susceptibility, IAGP from OMIM
- NEUROG3: IAGP PMID:17146417
- NF1: IAGP from ClinVar PMID:10678181
- NFATC2: EXP from CTD PMID:30718926
- NFE2L2: treatment, ISO PMID:23954466
- NFKB1: EXP from CTD PMID:17107852
- NKX6-1: EXP from CTD PMID:16123366
- NLRP3: IAGP from ClinVar PMID:11687797
- NOD2 (nucleotide binding oligomerization domain containing 2): IAGP from ClinVar PMID:11385576
- NOG: ISO PMID:21193740
- NOS1: ISO PMID:16323284
- NOS2: EXP from CTD PMID:16959961; ISO PMID:18773271; ISO PMID:21963495 | susceptibility, IAGP PMID:19395279
- NOS3: EXP from CTD PMID:12716763; ISO PMID:18356581
- NOTCH2 (notch receptor 2): EXP from CTD PMID:18372903
- NPPA (natriuretic peptide A): ISO PMID:19675071
- NPPB: IEP PMID:22037102; ISO PMID:18192848
- NPY: IAGP PMID:15926114
- NR0B2: IAGP PMID:18781616
- NR1D1: treatment, ISO PMID:23637135
- NR1H2: IAGP PMID:20939869
- NR1H3: IEP PMID:28871240
- NR3C1: ISO PMID:17292727
- NUCB2: IEP PMID:22108805; ISO PMID:20032201
- NUS1: EXP from CTD PMID:30718926
- OGG1: EXP from CTD PMID:22652274; IEP PMID:12003641
- OXCT1: ISO PMID:20460097
- P2RY12: IMP PMID:15483100
- PAM: EXP from CTD PMID:24464100
- PAPPA: IEP PMID:17728480
- PARL: IEP PMID:20444421 | onset, IAGP PMID:19185381
- PARP1: IEP PMID:15895395
- PAX4: EXP from CTD; IAGP from ClinVar PMID:17426099; IAGP PMID:17426099; 3 more | onset, IAGP PMID:12604352 | susceptibility, IAGP from OMIM
- PAX6: EXP from CTD PMID:16123366; ISO PMID:16772326
- PC: ISO from CTD PMID:16123366
- PCK1: IAGP PMID:19070910; ISO PMID:17242918; ISO PMID:18443203
- PCSK1: ISO PMID:12475375; ISO PMID:17630003; ISO PMID:18448419; 1 more
- PCSK2: EXP from CTD PMID:16123366; IAGP PMID:7698505
- PCSK9: IAGP from ClinVar PMID:17316651; IAGP from ClinVar PMID:18266662
- PDCD1: ISO PMID:23219834
- PDX1: EXP from CTD PMID:16123366; IAGP from ClinVar; IAGP from OMIM; 12 more
- PECAM1 (platelet and endothelial cell adhesion molecule 1): ISO PMID:21984919
- PEPD: EXP from CTD PMID:22158537
- PIK3C2A: IEP PMID:21127054
- PIK3C2G: susceptibility, IAGP PMID:17991425
- PIK3CB: treatment, IEP PMID:11812753
- PIK3CG: EXP from CTD PMID:31626838
- PIK3R1 (phosphoinositide-3-kinase regulatory subunit 1): ISO PMID:18443201 | susceptibility, IAGP PMID:14551916
- PKLR: susceptibility, IAGP PMID:12196482
- PLA2G7: IDA PMID:22399516
- PLAT: IDA PMID:15901895; IDA PMID:16724515; IEP PMID:18235054; 3 more
- PLAUR: onset, IEP PMID:22050462
- PLCG2: IAGP from ClinVar PMID:25741868
- PLEKHA1: EXP from CTD PMID:28869590
- PLN: ISO PMID:22621761
- PMS2: IAGP from ClinVar PMID:28492532
- PNPLA3: IAGP PMID:31377187
- POMC: IAGP from ClinVar; IAGP from ClinVar PMID:25741868; IAGP from ClinVar PMID:28492532; 1 more
- PON1: IAGP PMID:18290860; IEP PMID:17949258; IEP PMID:19328014 | severity, IAGP PMID:10677395
- PON2: IAGP PMID:10677395; IAGP PMID:18776646
- PPARA (peroxisome proliferator activated receptor alpha): EXP from CTD PMID:17317762
- PPARD: IAGP PMID:16804087; ISS from MouseDO
- PPARG: EXP from CTD PMID:15592662; IAGP from ClinVar; IAGP from OMIM; 6 more | susceptibility, IAGP PMID:18598350
- PPARGC1A: EXP from CTD PMID:15592662; IAGP PMID:18270681; IAGP PMID:23251491; 3 more | susceptibility, IAGP PMID:18162502 | treatment, ISO PMID:22824914; ISO PMID:23250358
- PPP1R3A: EXP from CTD; IAGP from OMIM; IAGP PMID:10389856; 6 more | onset, IAGP PMID:12831406
- PPP2CA: ISO PMID:22087313
- PRKAA1: ISO PMID:20054491
- PRKAA2: susceptibility, IAGP PMID:16567511
- PRKCB (protein kinase C beta): EXP from CTD PMID:15531508
- PRKCE: ISO PMID:26398746
- PRKCZ: ISO PMID:26398746
- PRKN (parkin RBR E3 ubiquitin protein ligase): ISO PMID:28573460
- PROX1: EXP from CTD PMID:20081858
- PSMD6: EXP from CTD PMID:22158537
- PSMG2: IAGP from ClinVar PMID:28492532
- PTGDS: ISO PMID:16384826
- PTGIS: IEP PMID:24225501
- PTGS2 (prostaglandin-endoperoxide synthase 2): ISO PMID:18706904
- PTH: IAGP PMID:22777106
- PTPN1: EXP from CTD; IAGP PMID:11756316; IAGP from ClinVar PMID:25741868 | susceptibility, IAGP from OMIM
- PTPRD: susceptibility, IAGP PMID:27281273
- RARRES2 (retinoic acid receptor responder 2): ISO PMID:30873215
- RBFOX2: IEP PMID:27239029
- RBP4: IEP PMID:19506831; IEP PMID:20436266; IEP PMID:21645024 | disease progression, IEP PMID:17875187; IEP PMID:18973209; IEP PMID:24647386 | severity, IEP PMID:20058618 | susceptibility, IAGP PMID:17174134; IAGP PMID:18496666
- RBPJ: IAGP from ClinVar; IAGP from ClinVar PMID:29924900
- REG3A (regenerating family member 3 alpha): ISO PMID:24587207
- RETN: EXP from CTD; IAGP from ClinVar; IAGP PMID:12629116; 4 more | susceptibility, IAGP from OMIM
- RNF6: EXP from CTD PMID:28869590
- RRAD: IAGP PMID:10024077; IAGP PMID:15161552
- RYR1: IAGP from ClinVar PMID:11873057; IAGP from ClinVar PMID:25741868
- S100A6: EXP from CTD PMID:16123366
- SCN1B: ISO PMID:22581745
- SCN4A: IAGP from ClinVar PMID:1310898
- SCTR: EXP from CTD PMID:30718926
- SDC2: IEP PMID:14976204
- SDC4: ISO PMID:14633120
- SDCCAG8: IAGP from ClinVar PMID:25741868
- SDF2L1 (stromal cell derived factor 2 like 1): susceptibility, ISO PMID:27463508
- SELP: IEP PMID:17598012
- SERPINA12: treatment, ISO PMID:16030142
- SERPINC1: IEP PMID:7974333
- SERPINE1: IEP PMID:8236167; ISO PMID:19706694 | treatment, ISO PMID:14614217
- SERPINF1: IEP PMID:18715664; ISO PMID:17653050 | severity, ISO PMID:24530621 | treatment, IDA PMID:24530621
- SFRP4: EXP from CTD PMID:23140642
- SGCG: susceptibility, IAGP PMID:28123479
- SHBG: EXP from CTD PMID:21982312 | susceptibility, IAGP PMID:19657112
- SIRT1: EXP from CTD PMID:23834033 | treatment, ISO PMID:18046409; ISO PMID:19549853
- SIRT3 (sirtuin 3): IEP PMID:23397292
- SLC1A2 (solute carrier family 1 member 2): EXP from CTD PMID:30718926
- SLC22A3: EXP from CTD PMID:28869590
- SLC2A1: EXP from CTD PMID:9589670; IAGP PMID:18613291
- SLC2A2: EXP from CTD PMID:16123366; IAGP from OMIM; IAGP from ClinVar PMID:11810292; 3 more | susceptibility, IAGP PMID:17636114
- SLC2A3: IEP PMID:19110659
- SLC2A4: EXP from CTD PMID:11947963; IAGP PMID:1918382; ISO PMID:18653321; 1 more
- SLC30A8: EXP from CTD PMID:19479076; IAGP from ClinVar; IAGP from ClinVar PMID:25741868 | susceptibility, IAGP from OMIM
- SLC5A2: IAGP from ClinVar PMID:14569097
- SLC9A1: ISO PMID:22009485
- SMAD4: treatment, ISO PMID:25017203
- SMAD5 (SMAD family member 5): EXP from CTD PMID:20079400
- SMC1A: ISO PMID:33775663
- SMIM43: EXP from CTD PMID:28869590
- SNAP25: EXP from CTD PMID:16123366; ISS from MouseDO
- SOAT1: ISO PMID:26606676
- SOCS3: IEP PMID:15331532; ISO PMID:17513737 | treatment, ISO PMID:29110587
- SOD1: EXP from CTD PMID:15531508; IAGP PMID:18423055; IEP PMID:19317795; 1 more
- SOD2: EXP from CTD PMID:15531508; IAGP PMID:18423055
- SOD3: IDA PMID:15990193
- SORBS1: IAGP PMID:11532984
- SPHK1: IMP PMID:17265031
- SRC: IDA PMID:15542065; ISO PMID:19230846
- SRD5A1: ISO PMID:17884440
- SREBF1: ISO PMID:16772326; ISO PMID:19357831 | susceptibility, IAGP PMID:18692268
- SREBF2 (sterol regulatory element binding transcription factor 2): IDA PMID:15644403
- ST6GAL1: EXP from CTD PMID:21874001
- STAR: ISO PMID:18481435
- STAT3: IDA PMID:23043161
- STK11: IAGP from ClinVar PMID:25741868
- STX1A: IEP PMID:22939844
- SYT11: IEP PMID:22939844
- SYT13 (synaptotagmin 13): IEP PMID:22939844
- SYT4: IEP PMID:22939844
- SYT7: IEP PMID:22939844
- TCF7L2: EXP from CTD PMID:17460697; IAGP from ClinVar; IAGP PMID:19509102; 5 more | susceptibility, IAGP from OMIM; IAGP PMID:19482368
- TGFB1 (transforming growth factor beta 1): IEP PMID:18646321; ISO PMID:24613393
- TGFBR2: IAGP from ClinVar PMID:21270064; ISO PMID:11947899
- THADA: EXP from CTD PMID:18372903
- THBD: IEP PMID:17195062; ISO PMID:17090405 | disease progression, IEP PMID:11738074
- TIMP1: EXP from CTD PMID:16023759; IEP PMID:16005367
- TIMP3: IEP PMID:19633828 | disease progression, ISO PMID:31691506
- TJP1: ISO PMID:16567508
- TLR2: ISO PMID:24878329
- TLR4 (toll like receptor 4): IAGP PMID:19395279; IEP PMID:19010563; ISO PMID:16728431; 1 more
- TMEM18 (transmembrane protein 18): EXP from CTD PMID:28869590
- TNF: EXP from CTD PMID:24513509; IEP PMID:28843383; ISO PMID:20559450
- TNFRSF11B: severity, IEP PMID:22050177
- TNFRSF13B: IAGP from ClinVar PMID:16007086
- TNFRSF1A (TNF receptor superfamily member 1A): EXP from CTD PMID:11882518; ISO PMID:20559450
- TNFRSF1B: EXP from CTD PMID:11882518
- TRPA1: treatment, ISO PMID:31668381
- TRPC1 (transient receptor potential cation channel subfamily C member 1): ISO PMID:20337661
- TRPC6: ISO PMID:20337661
- UBE2E2: EXP from CTD PMID:20818381 | susceptibility, IAGP PMID:27281273
- UCP1 (uncoupling protein 1): IAGP PMID:11317671
- UCP2: EXP from CTD PMID:15562023; ISO PMID:11440717; ISO PMID:11587528; 2 more
- UCP3: IAGP PMID:18223008; IAGP from ClinVar PMID:25741868; IAGP PMID:9769326; 3 more | susceptibility, IAGP PMID:11126413
- UGT1A1: ISO PMID:23545594
- UGT1A6: ISO PMID:23545594
- UNG: IAGP from ClinVar PMID:17029639
- USF1: IAGP PMID:18445538 | susceptibility, IAGP PMID:18593823
- USP48: EXP from CTD PMID:30718926
- UTS2: IAGP PMID:18067077; IEP PMID:15476950; ISO PMID:19323985 | susceptibility, IAGP PMID:15476949
- UTS2R: ISO PMID:19323985
- VCAM1: IEP PMID:18619052
- VDR: IEA from GAD PMID:15118671
- VEGFA: IEP PMID:16139132
- VPS13B: IAGP from ClinVar PMID:25741868; IAGP from ClinVar PMID:28492532
- VPS26A: EXP from CTD PMID:21874001 | susceptibility, IAGP PMID:27281273
- VWF: susceptibility, IEP PMID:16443791
- WFS1: EXP from CTD PMID:17603484; IAGP from ClinVar PMID:10521293; IAGP from ClinVar PMID:10679252; 29 more | susceptibility, IAGP PMID:21713316
- WRN: IAGP from ClinVar PMID:16673358; ISO PMID:18295300
- XRCC1: susceptibility, IAGP PMID:30472145
- ZC3HC1: EXP from CTD PMID:28869590
- ZFAND3: EXP from CTD PMID:22158537
- ZNF257: EXP from CTD PMID:30718926

Genes annotated directly: IAGP from ClinVar (14):
ASH1L, CUBN, ABCG8, RBPJL, SIM1, CAV1, MC4R, PTF1A, CUL4B, CHMP2B, SCAF1, RFX6, PRMT7, COL4A1

Genes annotated directly: ISS from MouseDO (12):
AR, CTF1, FEM1B, FOXM1, GADD45GIP1, HTR2C, MADD, NFE2L1, PHOX2A, PPP1R3C, PRKCI, SDHB

Shown not to apply (48):
- ADIPOR2 : no association, IAGP PMID:19631916
- ADRB2 : no association, IAGP PMID:17221209
- ADRB3 : no association, IAGP PMID:19659999
- AGER : no association, IAGP PMID:11884895; IAGP PMID:15896660; IAGP PMID:22154374
- AGT : no association, IAGP PMID:9258285
- ALMS1 : no association, IAGP PMID:16601972
- APOA5 : no association, IAGP PMID:17087641
- BSCL2 (BSCL2 lipid droplet biogenesis associated, seipin): no association, ISO PMID:12584444
- CASQ1 : no association, IAGP PMID:17681849
- CDK4 : no association, IAGP PMID:19695727
- CPE : no association, IAGP PMID:9662053
- DIO2 (iodothyronine deiodinase 2): no association, IAGP PMID:17077128
- ESRRA (estrogen related receptor alpha): no association, IAGP PMID:16755280
- F7 : no association, IDA PMID:11137328
- FABP2 : no association, IAGP PMID:16919542
- FOXA2 : no association, IAGP PMID:10868949
- FOXC2 : no association, IAGP PMID:12540636
- FTO : no association, IAGP PMID:29410390
- FXN : no association, IAGP PMID:10102715
- GCK : no association, IAGP PMID:8200206; IAGP PMID:8314445
- GSTM1 : no association, IAGP PMID:16413497
- HNF1B : no association, IAGP PMID:15883474
- IDE : no association, IAGP PMID:16380485
- IL1RN : no association, IAGP PMID:8786086
- IRS1 : no association, IAGP PMID:15561966
- LMNA : no association, IAGP PMID:17327461
- LTA : no association, IAGP PMID:16132956
- MTHFR : no association, IAGP PMID:19996639
- NEUROD1 : no association, IAGP PMID:15592940
- PCK1 : no association, IAGP PMID:16620271; IAGP PMID:16978381
- PCSK1 : no association, IAGP PMID:8666140
- PDX1 : no association, IAGP PMID:15170499
- PKLR : no association, IAGP PMID:19111066
- PON1 : no association, IAGP PMID:9591753
- PPARG : no association, IAGP PMID:9918859
- PPARGC1A : no association, IAGP PMID:12606537
- PPARGC1B (PPARG coactivator 1 beta): no association, IAGP PMID:16759305
- PPP1R3A : no association, IAGP PMID:10868947; IAGP PMID:9653600
- PTPN1 : no association, IAGP PMID:15715684
- RETN : no association, IAGP PMID:19381781
- SELL (selectin L): no association, IAGP PMID:22119815
- SERPINE1 : no association, IAGP PMID:16855181
- SLC2A1 : no association, IAGP PMID:7516306; IAGP PMID:9789717
- TLR4 : no association, IAGP PMID:14578307
- UCP2 : no association, IAGP PMID:10382588
- UCP3 : no association, IAGP PMID:11484089
- USF1 : no association, IAGP PMID:16186412
- WFS1 : no association, IAGP PMID:18060660

Further genes annotated to more specific terms (102):
HES1 CALD1 PLK4 IL15 NGF ANG DLL4 ADCY8 HGF A2M ANGPT1 SGF29 GC HLA-B NOTCH1 HLA-DRB1 ACE2 THBS2 AQP4 MIR15A BDKRB1 MT-TE ATG7 KCNJ10 MIR93
PDGFB HEY2 CFB ENPP2 MIR320B1 CALU HRAS GLUL PTK2B THBS1 NUTF2 APOA4 LRRC32 CD34 MIR210 ENG MIR23A CFH CORO1C RELA F13A1 CD59 MT-TK MYSM1 OCLN
SERPINA4 BCOR KEAP1 NPR3 COL5A2 MMP14 ADAMTS9-AS2 NRP1 PGF PF4 TIMM44 IL6R CLDN1 TBC1D4 ITGA4 MIR17 IGFBP1 ASS1 AGTR1 CD28 GP1BA GAD2 SLIT2 JAG1 KDM1A
MIR499A ROBO1 VTN HLA-DQB1 STRA6 MBL2 IL1A MIR21 GSR MESP1 PDGFRB ELN ITGB3 FN1 ELOVL4 SPARC SRSF6 CCN1 ALB IREB2 CLU PTX3 APOC3 MIR320A IL18
COL6A3 PTEN

Disease: type 2 diabetes mellitus
A diabetes mellitus that is characterized by high blood sugar, insulin resistance, and relative lack of insulin.
Identifier: DOID:9352
Synonyms: adult-onset diabetes mellitus; diabetes mellitus, noninsulin-dependent, late-onset; Diabetes Mellitus, Type II; Diabetes mellitus with hyperinsulinemia; insulin-resistant diabetes mellitus; Ketosis-Resistant Diabetes Mellitus
Parent terms: is a diabetes mellitus
Child terms with annotated genes: lipoatrophic diabetes mellitus (3); diabetic angiopathy (208); Type 2 Diabetes Mellitus 5 (1); Noninsulin-Dependent Diabetes Mellitus with Deafness (3); Type 2 Diabetes Mellitus 1 (3)
